Gene set: TG(20:3(5Z,8Z,11Z)/24:1(15Z)/20:4(5Z,8Z,11Z,14Z))
Species: Homo sapiens
Database: Harmonizome dataset HMDB Metabolites of Enzymes
Link: http://www.hmdb.ca/metabolites/HMDB51128
Set type: metabolite
Association: protein-metabolite associations by manual literature curation
Measurement: association by literature curation

Genes (34):
APOA1, APOA4, APOA5, APOB, APOC3, APOE, CD36, CEL, CES1, CETP, CPT1A, CPT1B, CPT2, DGAT1, DGAT2, LIPA, LIPC, LIPE, LIPF, LIPG, LPL, MGLL, MOGAT1, MOGAT2, MOGAT3,
MTTP, P4HB, PLB1, PNLIP, PNLIPRP1, PNLIPRP2, PNPLA3, PNPLA4, SLC27A1
